Organism: Homo sapiens
Source: miEAA, GO Annotations indirect mature

microRNAs (19):
hsa-miR-1292-3p hsa-miR-1471 hsa-miR-147a hsa-miR-1913 hsa-miR-223-5p hsa-miR-297 hsa-miR-324-3p hsa-miR-335-5p hsa-miR-4313 hsa-miR-4781-3p hsa-miR-548az-5p hsa-miR-548t-5p hsa-miR-567 hsa-miR-595 hsa-miR-6818-5p hsa-miR-6867-5p hsa-miR-6882-3p hsa-miR-6887-3p hsa-miR-7108-3p

microRNA set: negative regulation of kidney smooth muscle cell differentiation (GO:2000357)
